Organism: Arabidopsis thaliana
Source: Plant Cistrome DAP-seq (O'Malley et al. 2016)
Assay: DAP-seq on PCR-amplified, unmethylated leaf genomic DNA
Peaks: 747
Target rule: peak summit from 1,000 bp upstream to 200 bp downstream of the gene start

Genes with a peak near their start (386):
AAE17, ABCA10, ABCA9, ABI5, ABR1, ACR1, ACR8, ACYB-2, AFP3, ALDH3H1, ANN5, ANT1, APT5, ARF9, AT1G01260, AT1G02700, AT1G03982, AT1G03990, AT1G04560, AT1G05030, AT1G05340, AT1G07500, AT1G07660, AT1G09230, AT1G12030,
AT1G12150, AT1G12160, AT1G16740, AT1G16850, AT1G19000, AT1G19160, AT1G19310, AT1G19530, AT1G19970, AT1G19980, AT1G20870, AT1G20875, AT1G21140, AT1G21370, AT1G22600, AT1G22870, AT1G23070, AT1G27990, AT1G30130, AT1G31410, AT1G32910, AT1G33290, AT1G49460, AT1G52325, AT1G52430,
AT1G52710, AT1G52720, AT1G56150, AT1G56415, AT1G61910, AT1G62420, AT1G62950, AT1G64140, AT1G64142, AT1G65110, AT1G65120, AT1G66553, AT1G69480, AT1G71865, AT1G72100, AT1G73875, AT1G73885, AT1G74010, AT1G74448, AT1G74450, AT1G74490, AT1G74770, AT1G74780, AT1G75360, AT1G76800,
AT1G77660, AT1G78990, AT1G79090, AT1G79100, AT1G80865, AT2G01010, AT2G01020, AT2G01021, AT2G01023, AT2G07687, AT2G08986, AT2G11522, AT2G11778, AT2G16586, AT2G18340, AT2G18540, AT2G21430, AT2G22241, AT2G26200, AT2G27310, AT2G28490, AT2G33847, AT2G34238, AT2G34240, AT2G38350,
AT2G39260, AT2G39270, AT2G39860, AT2G40310, AT2G41160, AT2G42640, AT2G42750, AT2G43140, AT2G45610, AT2G46787, AT3G01360, AT3G03280, AT3G03320, AT3G03790, AT3G05130, AT3G05500, AT3G06670, AT3G06780, AT3G07250, AT3G08762, AT3G08890, AT3G10415, AT3G15220, AT3G15240, AT3G15280,
AT3G15290, AT3G15640, AT3G16350, AT3G17770, AT3G17780, AT3G19274, AT3G19500, AT3G21320, AT3G22275, AT3G22510, AT3G24929, AT3G32896, AT3G32905, AT3G41979, AT3G42728, AT3G43291, AT3G43630, AT3G43660, AT3G45230, AT3G48510, AT3G48660, AT3G49160, AT3G49480, AT3G50751, AT3G50895,
AT3G51670, AT3G53170, AT3G54000, AT3G54940, AT3G55900, AT3G55910, AT3G56010, AT3G56350, AT3G56360, AT3G57540, AT3G58700, AT3G60340, AT3G60410, AT3G62260, AT4G00030, AT4G04690, AT4G08867, AT4G09587, AT4G11730, AT4G12432, AT4G14020, AT4G16155, AT4G18680, AT4G18950, AT4G19010,
AT4G20040, AT4G21930, AT4G22592, AT4G22730, AT4G23432, AT4G24090, AT4G25580, AT4G28085, AT4G28330, AT4G30490, AT4G30500, AT4G31360, AT4G32080, AT4G33467, AT4G33480, AT4G35850, AT4G36050, AT4G36700, AT4G38940, AT4G38950, AT4G39130, AT4G39280, AT4G39300, AT5G01070, AT5G05250,
AT5G05965, AT5G06970, AT5G06980, AT5G08050, AT5G10290, AT5G10340, AT5G12930, AT5G12980, AT5G13900, AT5G16210, AT5G16800, AT5G18470, AT5G20670, AT5G22970, AT5G23470, AT5G26160, AT5G28500, AT5G28821, AT5G42957, AT5G42960, AT5G44310, AT5G45630, AT5G51340, AT5G53220, AT5G53570,
AT5G53810, AT5G53820, AT5G54930, AT5G56100, AT5G58720, AT5G61950, AT5G63620, AT5G64710, AT5G65380, AT5G66900, ATAF1, ATECP31, ATGSTF13, ATOEP16-2, AtS40-3, BAG1, BAP2, BBX19, BEH1, BETA-TIP, BGAL17, BHLH100, BHLH101, bHLH11, bHLH38,
BIM2, BTS, BUB3.1, BZIP49, BZIP60, CBF4, ckl12, CLS, CMT2, CRF3, CRU2, CSY3, CYP81H1, DREB19, DSI-1VOC, ELF5A-1, EMB1687, ENH1, ERD2, ERF11, FAP1, FBH3, FEI1, FER3, FER4,
FLA18, FLR1, FRD3, FRO3, ftsh10, GALS2, GLX1, GLYI7, GLYI8, GPAT7, GPX5, GRF1, GSTU1, GSTU9, HAI1, HEMA1, HIS1-3, HSFA1E, HVA22B, IAA14, IMPL2, IRT1, ITPK1, KEA5, KIN2,
LBD41, LCAT3, LDOX, LIP2, LOG6, MBD11, MCC1, MEE31, MEE4, MES5, MGP3, MIPS2, MIR164b, MIR164c, MIR319a, MPK9, MYB114, MYB12, MYC2, NAC019, NAC023, NAC102, NAD-ME2, NADK2, NEET,
NF-YA9, NF-YB2, NodGS, NUDX19, NYC1, OBF5, OEP6, OLEO1, OPT3, ORTHL, PDF1.4, PDH-E1 BETA, PGAZAT, PGR5-LIKE A, PID, PIL2, PIRL9, PLMT, PMSR4, PRF3, PRR9, PSBQ-2, PSY1, RABA2b, RAD23A,
RAD23C, RbcX1, RLP29, RRTF1, RSH3, SBPASE, SCPL49, SCRL2, SD3, SDH2-3, SFH12, SIR, SP1L4, SPD1, SQE3, STE1, STZ, SWI1, TBL2, TET3, TMAC2, TOM5, TOZ, TPPF, TPPG,
U2AF35B, U6-1, UBP13, UMAMIT23, UMAMIT24, UP6, UPF3, VAD1, VIM1, VIM5, WRKY8

Regulon: bHLH34 binding targets
Family: bHLH
Product: basic helix-loop-helix (bHLH) DNA-binding superfamily protein
GEO sample: GSM1925761
